microRNA set: NONMMUG043171
Species: Mus musculus
Database: miEAA, NPInter mature

microRNAs (3):
- mmu-miR-183-5p
- mmu-miR-423-3p
- mmu-miR-6921-5p
